Organism: Homo sapiens
Source: Enrichr library Rare Diseases AutoRIF ARCHS4 Predictions
Set type: genes associated with a disease
Resource: https://amp.pharm.mssm.edu/geneshot/

Genes (200):
SNAP25, SLC17A7, SLC12A5, DNM1, ASTN2, FSIP2, ATP6V0A1, SLC25A37, SLC8A2, KIAA1328, KIF5A, MAPRE3, CYP46A1, ADGRL1, CLN5, SHISA9, CLSTN3, RP11-574M7.1, SRCIN1, AP3B2, ZNF26, RUNDC3A, CABP1, GDI1, ATP2B2,
FBXO15, GNRHR2, TPPP, ZNF471, RAB11FIP4, SCN3B, RTN1, MARCHF8, ATP2B3, FRY, TET2, PPP3R1, BRSK1, RPH3A, NCDN, HECTD4, TTC7B, MYLK3, SZT2, ATP9B, KCNJ9, ZNF37BP, ARHGAP33, KCNV1, DIRAS2,
MAPK8IP1, GRIN1, KIAA0513, KCNC1, SCN2A, FGF13, RPAP2, TMEM151B, ATCAY, SYN2, KYNU, CHD5, CAMKK2, SRD5A1, FAM241A, AL023806.1, TTBK1, NPTXR, KLC1, RAB3A, CSTPP1, BSN, GABBR1, NEDD4, DOCK3,
UNC13A, TUBB4A, SYN1, RIMS3, DMTN, B3GAT1, PTPN5, RBFOX3, SYT11, SCAMP5, RP11-124L9.2, CEND1, ENO2, PDZD4, HPCA, SULT4A1, CCDC125, SCN2B, TMEM130, MCF2L2, SLC6A17, ELAVL3, ATP1A3, STXBP1, LYST,
UNC80, PHYHIP, FAM163B, APBA1, DLGAP1, BNIP3L, FRK, CFLAR, SEPTIN3, SULT1B1, WTIP, NOPCHAP1, NFASC, CPLX2, SLC22A17, MAPT, SNAP91, HELB, MAST1, SNCB, ACSL6, FAIM2, SPTBN4, OLFM1, MIPOL1,
HPCAL4, SLC27A1, PKD1, UNC5A, WDPCP, VSNL1, KIF3C, TMEM59L, ADAMTSL3, CLIP3, CAMK2B, RP5-1187M17.10, CCDC169, LGI3, NDRG4, RILPL1, GAS7, SYNGR1, CACNA1B, CACNB4, DNAJC6, TMOD2, LSAMP, CPLX1, RPS6KA5,
RAB6B, MCF2L, FRRS1L, KCNT1, NRGN, CAMK1D, VAMP2, KIF1A, DLGAP3, SEPTIN5, FAM131A, TRAPPC3L, PACSIN1, KCNQ2, LMTK3, ARHGAP26, MAPK8IP2, EPB41, MPV17L, GABBR2, CADM3, ZNF66, CPNE6, SYT1, APLP1,
NAPB, CDK5R2, CAMK2A, PPP2R2C, INTU, DLG4, ZNF445, PPIAL4G, SYP, FAM228B, PRR36, NRXN2, CELF3, ADAM32, HNRNPA1P54, TMEM212, STX1B, KALRN, GNAO1, RP11-10O17.1, PSD, FBXL16, CDKL5, CA11, ZBTB8B

Gene set: Tremor hereditary essential 1
